Organism: Nakaseomyces glabratus CBS 138
Source: Gene Ontology annotations
Aspect: biological process
Evidence codes: IEA electronic annotation; IMP mutant phenotype; ISO sequence orthology

Genes annotated directly (7):
- PEX5 (Pex5p): acts upstream of or within, ISO PMID:16978390
- PEX25: acts upstream of or within, ISO PMID:16978390
- PEX12 (ubiquitin-protein ligase peroxin 12): acts upstream of or within, ISO PMID:16978390
- PEX5B (tetratricopeptide repeat protein): acts upstream of or within, IMP PMID:33195197
- PEX7 (Pex7p): acts upstream of or within, IEA
- PEX2 (ubiquitin-protein ligase peroxin 2): acts upstream of or within, ISO PMID:16978390; IEA
- PEX10 (ubiquitin-protein ligase peroxin 10): acts upstream of or within, ISO PMID:16978390

Further genes annotated to more specific terms (6):
- PEX1 (AAA family ATPase peroxin 1)
- PEX14 (Pex14p)
- PEX15 (Pex15p)
- PEX22 (ubiquitin-protein transferase activating protein PEX22)
- PEX4 (E2 ubiquitin-protein ligase peroxin 4)
- PEX6 (AAA family ATPase peroxin 6)

GO term: protein import into peroxisome matrix
The import of proteins into the peroxisomal matrix. A peroxisome targeting signal (PTS) binds to a soluble receptor protein in the cytosol, and the resulting complex then binds to a receptor protein in the peroxisome membrane and is imported. The cargo protein is then released into the peroxisome matrix.
Identifier: GO:0016558
Synonyms: peroxisome matrix protein import; protein transport to peroxisome matrix
Parent terms: is a peroxisomal membrane transport; is a protein transmembrane import into intracellular organelle; is a protein localization to peroxisome; is a establishment of protein localization to peroxisome
Child terms with annotated genes: protein import into peroxisome matrix, docking (2); protein import into peroxisome matrix, receptor recycling (5)
